thin cerebral cortex
Mus musculus (genes given as human orthologs), Harmonizome dataset MPO Gene-Phenotype Associations

decreased depth of the mantle covering the surface of the cerebral hemispheres (Mammalian Phenotype Ontology, MP_0006254)

Link: http://www.informatics.jax.org/searches/Phat.cgi?id=MP:0006254
Set type: phenotype
Association: gene-phenotype associations from phenotyping studies of knockout mice
Measurement: association by various assays depending on phenotype

Genes (49):
ARL6, ARHGAP5, SLX4, FZD3, MARCKSL1, AK7, JAM3, BBS2, BBS4, OPHN1, KIF14, NRDC, RPS7, FRS2, SOX11, HAP1, LIG4, LRRTM1, PAX6, DNAAF2, FGF2, DISC1, B4GALT2, CDON, BBS1,
POLB, CDK5RAP2, MCPH1, SEMA3A, PEX13, ZIC2, TUBB2B, ARHGAP33, GNB1, EGFR, L1CAM, ASPM, KIF20B, XRCC4, DNAH5, FOXG1, WASF1, LAMC1, PPT1, HYDIN, MKKS, BRAF, GLI3, POMGNT1
